Organism: Caenorhabditis elegans
Source: WormEnrichr library GO Biological Process AutoRIF Predicted zscore
Set type: genes predicted for the term from their co-expression with genes already linked to it

Genes (200):
aagr-1, aagr-2, abt-4, acd-5, acl-12, acy-4, adah-1, aex-1, asm-2, asp-4, azin-1, B0303.11, bam-2, bar-1, bgal-2, bre-2, brp-1, C03A3.2, C08F11.13, C14A4.12, C15H9.4, C25E10.5, C25F9.5, C26B9.5, C27H5.2,
C32F10.4, C44H9.5, C49A9.6, C50D2.7, C50F4.1, C52E2.5, camt-1, catp-7, cdr-2, ceeh-1, ceeh-2, cest-26, cest-32, cest-4, cest-5.2, clec-65, cnnm-2, coel-1, crim-1, ctl-2, cyp-13A5, cyp-25A2, cyp-33C7, cyp-33C9, cyp-34A8,
cyp-34A9, D2030.2, dct-6, dhs-2, eat-17, egl-44, ets-4, exc-5, F09G2.1, F16F9.4, F17C11.12, F21A3.11, F25E2.3, F28C1.3, F31F7.1, F32B5.6, F35C11.4, F37C4.5, F42G2.2, F42G2.5, F44A2.3, F46G10.2, F55H12.3, faah-2, fard-1,
fat-2, fat-6, fbxa-189, frm-10, frm-7, fshr-1, gba-1, gcp-2.1, gei-1, ges-1, gid-2, gob-1, gon-2, gst-22, H10D12.2, hacl-1, haf-7, hda-4, hif-1, hir-1, hmit-1.3, hpo-15, hpo-34, ifo-1, ipla-7,
itr-1, itx-1, K02D10.1, K07E3.4, K09E9.1, klf-1, klp-4, kola-2, kola-5, kqt-2, lact-2, lact-3, lec-11, lfe-2, lgmn-1, lin-18, M02D8.5, M04C3.1, M28.8, math-26, math-3, mlk-1, mnk-1, mrp-1, mth-1,
ncr-1, ndg-4, nhr-109, nhr-126, nhr-130, nhr-14, nhr-144, nhr-45, nhr-5, nhr-76, nhr-8, nhr-90, nhx-4, nkb-1, nspg-9, par-1, pbo-4, PDB1.1, pgp-11, pgp-3, pgp-9, plc-2, pmp-2, pod-2, ptr-21,
ptr-24, R08F11.1, R10E8.1, R10E8.6, R10E8.7, R11F4.1, rege-1, ret-1, rskn-2, sma-10, smp-2, spl-3, srp-6, srr-4, srr-6, str-176, sulp-8, syx-2, T02C5.1, T10B5.7, T19D12.2, T19D12.6, T21C9.6, T22B7.7, T28F3.8,
tbc-14, tmem-135, tps-1, tre-4, ttm-2, tub-2, ugt-2, unc-14, unc-53, unk-1, vhp-1, W09D10.4, Y105C5A.24, Y43F8C.3, Y47G6A.5, Y69H2.3, Y71G10AR.4, Y73B6BL.31, ZC196.5, zip-12, zipt-2.1, ZK1055.6, ZK1240.2, ZK1290.13, ZK418.7

Set: ceramide metabolic process (GO:0006672)
